Yersinia pestis: curated Gene Ontology annotations
Source: UniProt-GOA
Evidence codes: EXP inferred from experiment; IDA direct assay; IEP expression pattern; IMP mutant phenotype; IPI physical interaction; ISS sequence or structural similarity

Gram-negative-bacterium-type cell wall (cellular component, GO:0009276)
- wecA (Undecaprenyl-phosphate alpha-N-acetylglucosaminyl 1-phosphate transferase): located in, ISS

cell outer membrane (cellular component, GO:0009279)
- YPO3944 (Invasin): part of, IMP PMID:22851752
- pagP (Lipid A acyltransferase PagP): located in, ISS

cell surface (cellular component, GO:0009986)
- sctF (Type 3 secretion system needle filament protein): located in, EXP PMID:29458689; located in, EXP PMID:16135236

cytoplasm (cellular component, GO:0005737)
- panE (2-dehydropantoate 2-reductase): located in, ISS
- yscG (Type 3 secretion system chaperone YscG): located in, EXP PMID:11035761
- sctN (Type 3 secretion system ATPase): located in, ISS
- trmJ (tRNA (cytidine/uridine-2'-O-)-methyltransferase TrmJ): located in, ISS
- sctL (Type 3 secretion system stator protein): located in, ISS
- nadB (L-aspartate oxidase): located in, ISS
- yscE (Type 3 secretion system chaperone YscE): located in, EXP PMID:11035761
- rluD (Ribosomal large subunit pseudouridine synthase D): located in, ISS
- sdhE (FAD assembly factor SdhE): located in, ISS

extracellular region (cellular component, GO:0005576)
- yscH (Type 3 secretion system regulator YopR): located in, ISS
- yopJ (Serine/threonine-protein acetyltransferase YopJ): located in, ISS
- sctF: located in, EXP PMID:29458689; located in, EXP PMID:16135236; located in, EXP PMID:28196868

periplasmic space (cellular component, GO:0042597)
- pheA2 (Secreted chorismate mutase): located in, EXP PMID:18727669
- ugpB (sn-glycerol-3-phosphate-binding periplasmic protein UgpB): located in, ISS
- cueO (Multicopper oxidase CueO): located in, ISS
- yfeA (Iron-binding protein YfeA): located in, EXP PMID:31478906
- znuA (High-affinity zinc uptake system protein ZnuA): located in, ISS

plasma membrane (cellular component, GO:0005886)
- cybB (Probable superoxide oxidase CybB): located in, ISS
- ugpA (sn-glycerol-3-phosphate transport system permease protein UgpA): located in, ISS
- malF (Maltose/maltodextrin transport system permease protein MalF): located in, ISS
- adiC (Arginine/agmatine antiporter): located in, ISS
- gdx (Guanidinium exporter): located in, ISS
- lsrA (Autoinducer 2 import ATP-binding protein LsrA): located in, ISS
- corA (Magnesium transport protein CorA): located in, ISS
- malG (Maltose/maltodextrin transport system permease protein MalG): located in, ISS
- ugpE (sn-glycerol-3-phosphate transport system permease protein UgpE): located in, ISS

protein-DNA complex (cellular component, GO:0032993)
- fur (Ferric uptake regulation protein): part of, IPI with RefSeq:NC_005810.1 PMID:23285021

2-dehydropantoate 2-reductase activity (molecular function, GO:0008677)
- panE: enables, ISS

23S rRNA pseudouridine(1911/1915/1917) synthase activity (molecular function, GO:0160140)
- rluD: enables, ISS

23S rRNA pseudouridine(746) synthase activity (molecular function, GO:0160142)
- rluA (Dual-specificity RNA pseudouridine synthase RluA): enables, ISS

3-deoxy-manno-octulosonate-8-phosphatase activity (molecular function, GO:0019143)
- kdsC (3-deoxy-D-manno-octulosonate 8-phosphate phosphatase KdsC): enables, ISS

D-glycero-beta-D-manno-heptose 1,7-bisphosphate 7-phosphatase activity (molecular function, GO:0034200)
- gmhB (D-glycero-beta-D-manno-heptose-1,7-bisphosphate 7-phosphatase): enables, ISS

DNA-binding transcription repressor activity (molecular function, GO:0001217)
- fur: enables, IPI with RefSeq:NC_005810.1 PMID:23285021

L-aspartate oxidase activity (molecular function, GO:0008734)
- nadB: enables, ISS

NAD binding (molecular function, GO:0051287)
- fabV (Enoyl-[acyl-carrier-protein] reductase [NADH]): enables, IDA PMID:22244758

O-acetyltransferase activity (molecular function, GO:0016413)
- yopP (Targeted effector protein): enables, IDA PMID:20430892

O-palmitoyltransferase activity (molecular function, GO:0016416)
- pagP: enables, ISS

calcium ion binding (molecular function, GO:0005509)
- YPO2884 (Beta/gamma crystallin 'Greek key' domain-containing protein): enables, IMP PMID:15536081

calcium ion sequestering activity (molecular function, GO:0140314)
- YPO2884: enables, EXP PMID:15536081

chorismate mutase activity (molecular function, GO:0004106)
- pheA2: enables, IDA PMID:18727669

enoyl-[acyl-carrier-protein] reductase (NADH) activity (molecular function, GO:0004318)
- fabV: enables, IDA PMID:22244758

inositol hexakisphosphate binding (molecular function, GO:0000822)
- yopP: enables, IDA PMID:20430892

long-chain fatty acid-CoA ligase activity (molecular function, GO:0004467)
- fadD (Long-chain-fatty-acid--CoA ligase): enables, ISS

long-chain fatty acyl-CoA dehydrogenase activity (molecular function, GO:0004466)
- fadE (Acyl-coenzyme A dehydrogenase): enables, ISS

magnesium ion binding (molecular function, GO:0000287)
- gmhB: enables, ISS
- cof (HMP-PP phosphatase): enables, ISS
- wecA: enables, ISS

manganese ion binding (molecular function, GO:0030145)
- wecA: enables, ISS

medium-chain fatty acyl-CoA dehydrogenase activity (molecular function, GO:0070991)
- fadE: enables, ISS

methylglyoxal reductase (NADPH) (acetol producing) activity (molecular function, GO:1990002)
- dkgA (Methylglyoxal reductase DkgA): enables, ISS
- dkgB (Methylglyoxal reductase DkgB): enables, ISS

peptidyl-prolyl cis-trans isomerase activity (molecular function, GO:0003755)
- slyD (FKBP-type peptidyl-prolyl cis-trans isomerase SlyD): enables, IDA PMID:16388577

phosphatase activity (molecular function, GO:0016791)
- cof: enables, ISS

phosphotransferase activity, for other substituted phosphate groups (molecular function, GO:0016780)
- wecA: enables, ISS

protein binding (molecular function, GO:0005515)
- yopK (Virulence determinant protein): enables, IPI with UniProtKB:O00339 PMID:21911467
- hmuV (Hemin import ATP-binding protein HmuV): enables, IPI with UniProtKB:Q56992 PMID:23142986
- ypkA (Protein kinase YpkA): enables, IPI with UniProtKB:Q96FW1 PMID:16364312; enables, IPI with UniProtKB:P50552 PMID:21911467
- yscD (Type III secretion protein): enables, IPI with UniProtKB:P69972 PMID:21357482; enables, IPI with UniProtKB:Q56974 PMID:21357482; enables, IPI with UniProtKB:O43681 PMID:21911467
- YPMT1.27c (ABC transporter domain-containing protein): enables, IPI with UniProtKB:Q86X55 PMID:21911467
- YPO1006 (LRR-containing bacterial E3 ligase N-terminal domain-containing protein): enables, IPI with UniProtKB:Q9NSC5 PMID:21911467
- sctL: enables, IPI with UniProtKB:Q04206 PMID:21911467
- caf1 (F1 capsule antigen): enables, IPI with UniProtKB:P26926 PMID:12787500; enables, IPI with UniProtKB:P26926 PMID:22981947
- YPO3877 (Fimbrial protein): enables, IPI with UniProtKB:Q04206 PMID:21911467
- yscH: enables, IPI with UniProtKB:Q15276 PMID:21911467
- sctC (Type 3 secretion system secretin): enables, IPI with UniProtKB:Q56975 PMID:21357482
- yerA (YopE regulator): enables, IPI with UniProtKB:Q04206 PMID:21911467
- hmuU (Hemin transport system permease protein HmuU): enables, IPI with UniProtKB:Q56993 PMID:23142986
- yscY (Chaperone protein YscY): enables, IPI with UniProtKB:O15162 PMID:21911467
- yscB (Chaperone protein YscB): enables, IPI with UniProtKB:O15162 PMID:21911467; enables, IPI with UniProtKB:Q9NSC5 PMID:21911467
- caf1M (Chaperone protein caf1M): enables, IPI with UniProtKB:P26948 PMID:12787500; enables, IPI with UniProtKB:P26948 PMID:22981947
- yscJ (Yop proteins translocation lipoprotein J): enables, IPI with UniProtKB:Q56975 PMID:21357482
- YPMT1.25Ac (Uncharacterized protein): enables, IPI with UniProtKB:O43294 PMID:21911467
- YPO2940 (Fimbrial protein): enables, IPI with UniProtKB:Q04206 PMID:21911467
- yscK (Yop proteins translocation protein K): enables, IPI with UniProtKB:O15162 PMID:21911467; enables, IPI with UniProtKB:Q13077 PMID:21911467
- ompA (Outer membrane protein A): enables, IPI with UniProtKB:O15162 PMID:21911467

protein homodimerization activity (molecular function, GO:0042803)
- hemF (Oxygen-dependent coproporphyrinogen-III oxidase): enables, ISS

protoporphyrin ferrochelatase activity (molecular function, GO:0004325)
- efeB (Deferrochelatase): enables, ISS

ribonucleoside triphosphate phosphatase activity (molecular function, GO:0017111)
- YPO0454 (Inosine/xanthosine triphosphatase): enables, ISS

tRNA (cytidine(32)-2'-O-ribose)-methyltransferase activity (molecular function, GO:0106339)
- trmJ: enables, ISS

tRNA (cytidine(32)/uridine(32)-2'-O-ribose)-methyltransferase activity (molecular function, GO:0160206)
- trmJ: enables, ISS

tRNA pseudouridine(32) synthase activity (molecular function, GO:0160151)
- rluA: enables, ISS

toxin activity (molecular function, GO:0090729)
- yopP: enables, IDA PMID:20430892

transaldolase activity (molecular function, GO:0004801)
- tal (Transaldolase): enables, ISS

transcription cis-regulatory region binding (molecular function, GO:0000976)
- fur: enables, IPI with RefSeq:NC_005810.1 PMID:23285021

zinc ion binding (molecular function, GO:0008270)
- gmhB: enables, ISS

cell wall macromolecule biosynthetic process (biological process, GO:0044038)
- wecA: involved in, ISS

cell wall organization (biological process, GO:0071555)
- wecA: involved in, ISS

cellular response to iron ion (biological process, GO:0071281)
- yfeC (Chelated iron transport system membrane protein YfeC): involved in, EXP PMID:18281395
- hmuR (Hemin receptor): involved in, EXP PMID:18281395
- nrdI (Protein NrdI): involved in, EXP PMID:18281395
- yfeB (Chelated iron transport system membrane protein YfeB): involved in, EXP PMID:18281395
- irp6 (Lipoprotein inner membrane ABC-transporter): involved in, EXP PMID:18281395
- ybtA (HTH araC/xylS-type domain-containing protein): involved in, EXP PMID:18281395
- mntH (Divalent metal cation transporter MntH): involved in, EXP PMID:18281395
- yfeA: involved in, EXP PMID:18281395
- irp7 (Inner membrane ABC-transporter YbtQ): involved in, EXP PMID:18281395
- yfeD (Chelated iron transport system membrane protein YfeD): involved in, EXP PMID:18281395
- irp9 (Chorismate-utilising enzyme C-terminal domain-containing protein): involved in, EXP PMID:18281395
- YPO0956 (Hydroxamate-type ferrisiderophore receptor): involved in, EXP PMID:18281395

chorismate metabolic process (biological process, GO:0046417)
- pheA2: involved in, IDA PMID:18727669

fatty acid biosynthetic process (biological process, GO:0006633)
- fabV: involved in, IDA PMID:22244758

fermentation (biological process, GO:0006113)
- glpD (Glycerol-3-phosphate dehydrogenase): involved in, IMP PMID:25220241

lipid A biosynthetic process (biological process, GO:0009245)
- pagP: involved in, ISS

lipopolysaccharide biosynthetic process (biological process, GO:0009103)
- wecA: involved in, ISS

negative regulation of DNA-templated transcription (biological process, GO:0045892)
- irp5 (Yersiniabactin siderophore biosynthetic protein): involved in, ISS
- fur: involved in, EXP PMID:18281395; involved in, IEP PMID:23285021

negative regulation of NLRP3 inflammasome complex assembly (biological process, GO:1900226)
- yopK: involved in, EXP PMID:27911947

negative regulation of gene expression (biological process, GO:0010629)
- lcrG (Low calcium response locus protein G): involved in, IMP PMID:8501055

negative regulation of phagocytosis (biological process, GO:0050765)
- yopE (Outer membrane virulence protein YopE): involved in, IMP PMID:20148901

negative regulation of transcription by RNA polymerase II (biological process, GO:0000122)
- irp5: involved in, ISS

positive regulation of DNA-templated transcription (biological process, GO:0045893)
- fur: involved in, EXP PMID:18281395

protein refolding (biological process, GO:0042026)
- slyD: involved in, IDA PMID:16388577

regulation of DNA-templated transcription (biological process, GO:0006355)
- lcrF (Thermoregulatory protein LcrF): involved in, IMP PMID:24658611

symbiont-mediated disruption of host focal adhesion (biological process, GO:0141029)
- yopH (protein-tyrosine-phosphatase): involved in, EXP PMID:12819047

symbiont-mediated perturbation of host actin cytoskeleton via filamentous actin depolymerization (biological process, GO:0141030)
- yopT (Cysteine protease YopT): involved in, EXP PMID:15847602
- yopE: involved in, EXP PMID:11680787

symbiont-mediated suppression of host reactive oxygen species generation (biological process, GO:0141083)
- yopH: involved in, EXP PMID:24034616; involved in, EXP PMID:12360191
